Organism: Homo sapiens
Source: Enrichr library Rummagene transcription factors
Set type: gene sets mined from supplementary tables of open-access papers
Resource: https://rummagene.com/

Genes (561):
OCLN, UPF3A, FOXP1, PTPRJ, FOXN2, IFNGR2, TDRD3, CEBPD, SLC29A2, HP1BP3, IER5, MID2, OTUB1, USP48, SOCS5, ZBTB12, VGLL4, MEX3D, DDX28, HSPH1, NSD1, METAP2, PCF11, MEN1, COX6C,
CSK, SCAF11, LRP5, AKAP10, SFI1, HTRA1, B3GNT2, DYM, PLOD1, KAT2B, MECOM, ECPAS, RMDN3, IREB2, PSMD11, FBXO33, JRK, GALK1, STK25, DDX39A, SCYL3, PSPC1, SLC38A1, FRYL, S100A2,
PPM1F, EEF1G, SOX4, RANBP2, AIMP1, CHSY1, PAM, CTSL, SMAD6, KHDC1L, LNPK, PTPN12, FBXW4, SBF1, AGO2, SMG8, ZNRF2, ANO7, VPS18, GPD1L, LZTS2, DYRK1B, GPR150, SRA1, NPTN,
TREX1, PCYOX1, NME4, IMPDH1, PSMD2, ATP1B3, MKNK2, NADK2, HABP4, THUMPD1, GLTPD2, AKAP17BP, BICRAL, GGACT, EEIG1, POC1A, MAP3K20, DYRK2, INTS1, NIPSNAP3B, SMARCD1, KCNK1, SIX1, PRXL2A, PEX10,
COMMD7, POLA2, GINS2, RRBP1, STK39, TNK1, CDK16, STAMBPL1, CD99, ITPR3, MALSU1, JAG2, ARFGAP3, NKX2-8, FA2H, SLAIN2, DIPK2A, GPX4, KHDC1, SIX4, NXF1, SKI, RPRD2, FER, COPS4,
SLC22A23, SUCLG1, PCGF1, PKN1, TEX30, PLXNB1, SIX5, CPPED1, NRBP1, LYPD6B, MLEC, SEMA4C, ACTL10, IAH1, CYP2R1, EVL, ZXDB, SLC27A3, TMEM216, PDXDC1, MRAS, NRARP, PSEN2, YBX1, PIM1,
CAPRIN1, MTCL2, COASY, SOX3, PLEKHH3, GPRASP2, RCC2, ANKRD10, RAB35, REEP4, EPHB3, DDX23, SNRNP35, MAP3K21, RNLS, MISP, NFATC4, TCEAL1, IL15RA, GAS2L1, NT5C2, ABRACL, PRDX1, ADAP1, DDX1,
CMTM6, BTBD3, GPD2, GBE1, LEKR1, TFAP2A, ASCL2, NIPSNAP3A, CDC42BPG, ZBTB2, RBL2, MGAT5, BBX, MRPL53, PTBP1, MIF, LATS2, ESYT2, ATP5MC2, DNTTIP2, GAL3ST2, BAZ2A, ZDHHC17, UBN2, ARMCX5-GPRASP2,
TET2, FXN, GINM1, ULK1, SAC3D1, PRKAG1, PCBD1, TPBG, DTNBP1, N4BP3, VPS26A, CTDSP2, SRPK1, KPNA3, COL18A1, TCEAL3, CDKN3, PDS5A, STAT4, FOXJ3, DDRGK1, FRAT1, LONRF2, TINF2, ICA1L,
PTPRU, TXNDC15, SMARCA2, TRIB3, SPATA7, ZHX1, YWHAZ, GNB2, FASN, WTIP, SDC1, NFATC3, FAM174C, ZMYND11, TPI1, TCFL5, CNKSR3, RNPEP, NCK2, P2RX4, SLC25A45, ZC3H7B, VAX2, ABHD12, DDX56,
AKT1, MBNL3, BRD3, ELF4, LBR, CBR3, AP1S3, SCAP, ODF2, BOC, SPG21, TUSC1, KLC2, CRY2, FOXO1, TOR3A, SRD5A3, FLNB, CARM1, COBL, MTHFD1L, SUCO, CLDN9, PPA1, MX1,
E2F1, PPP1R9A, PLCB3, PICALM, STK35, LRCH1, CFL1, TTC8, MBD3, HNRNPF, MMAA, SPATS2L, TRIP11, ITPKB, TGFBR1, RNF44, MSL2, BRD3OS, SLC1A5, IRF2BPL, ZC3HAV1, TBCC, FAAP100, PNMA1, CNDP2,
MX2, EIF4EBP2, LANCL2, SH2B2, PGD, AGAP1, SMAD3, FBP1, DNAJB6, PAIP1, AP1G1, AMOTL2, SEPHS1, CAMKK2, PRPF38B, CALM1, ANKS6, MAD1L1, TBL1XR1, MRFAP1L1, CD9, JOSD1, SUV39H1, ATF1, PCGF5,
AMD1, NUAK1, MRPS12, RBCK1, SH3BP2, SFT2D3, RNF213, CUX1, NUFIP2, GYG1, CDC50B, SOX6, EIF4G1, MACROH2A2, EFNB2, MCFD2, ITPK1, ADAM32, MTMR1, PTK2, ZYG11A, CRIP2, ATP6V0E2, HHAT, PTPRK,
MLLT11, SF3B4, MAP10, RPUSD3, UNG, BEGAIN, CHPT1, ZNF777, ERN1, MAN2A2, SETSIP, HMGA1, MIMS2, MAPKAPK2, SENP6, RASA1, SPTBN2, SMARCE1, TMED3, SRSF5, ZNF787, RAB12, TMEM184A, PRR15L, ARL8B,
GADD45G, MARVELD1, AGGF1, GCSH, KLF4, PDXDC2P, REST, MICAL3, FUBP3, B3GAT3, ZBTB42, EPPK1, CTPS1, HMGB2, ATP2A2, ARRDC1, USP13, UHMK1, PRC1, HADH, MAP6, SUN1, NMI, TLNRD1, KRT18,
DUSP28, NEK6, COMTD1, CCSAP, CST3, TNS2, GLRX2, FNDC3B, TMEM121, PARP12, ESCO1, TRAPPC9, REEP5, CHST15, FAM110C, JADE2, RHBDF2, ARPP19, MFHAS1, ZNF3, ZNF24, SEPHS2, TSC22D2, SIGIRR, BRF1,
CEP170B, KDELR1, TRIM2, PAFAH1B1, TACSTD2, NRCAM, RIPPLY3, ARSB, CCND1, CASD1, ANKRD28, TTC9B, SS18, NCKAP1, IFT88, NONO, RCC1L, RUNDC3B, ENO2, RPL30, MAP4K4, SRP72, PKNOX1, FBXL6, KEAP1,
BNC1, DEGS2, FOXD2, PANK4, B3GLCT, TDRD7, PDPR, CXCL12, GADD45A, GUK1, FARSA, AK3, YDJC, TGFB3, CTDSP1, SLC25A43, NAAA, COTL1, CDHR2, CCDC34, ZXDA, CBX6, ST6GALNAC2, RPL38, ALCAM,
HES6, PLEKHG4, GPR157, ABTB3, CSF1, RTKN, WWC1, SMAGP, PIGV, CYFIP1, VGF, KCNS3, COPS9, IFFO2, FBXL16, PDLIM2, AKAP8L, NOP2, TSFM, TNPO2, PIP4K2B, WNT9A, FBRS, MRPL48, HIPK3,
SMAD1, MPZL1, DCAF12, PKM, RAD23B, CNEP1R1, CTSV, TIAL1, ATP6V0B, ASTN2, HS6ST1, VAV2, MRFAP1, CASP6, SLC61A1, EFR3B, E2F3, DCTD, PIP5K1A, SET, PHAX, NCLN, RBMS1, LSM4, SETD1A,
SPATA9, TTLL3, VDAC2, ANAPC1, NEIL1, SNRNP27, PSMD8, RNF8, VPS37B, SRSF10, FBLN2, TCEAL5, ASF1A, INSM1, PNP, NR2C1, GORASP2, DNAJB12, LRP10, VCP, PGAP1, DCK, PRNP, AKAP17A, FJX1,
USP36, MTMR6, KNDC1, UXS1, ZNF251, PARVA, SPRED2, BANP, IFRD2, USP9X, PLXND1

Gene set: PMC5848610-supp Gr.228809.117 Supplemental Table S3.xlsx-Table S3F-Supplemental Table S3F ZFX Binding Pattern Clustering Information For Genes With Promoters Bound By ZFX Related To Figure 2I ZFX
Study: PMC5848610
